cel-miR-251
Caenorhabditis elegans, TargetScan Worm 6.2

Method: predicted from conserved seed matches in 3' UTRs; 8mer sites are usually the strongest, then 7mer-m8 and 7mer-A1

Predicted targets with a conserved site (78):
- aak-1 (5'-AMP-activated protein kinase catalytic subunit alpha-1)
- aakg-5 (CBS domain-containing protein)
- acy-3 (adenylate cyclase)
- atgp-2 (Glycosyl hydrolase family 13 catalytic domain-containing protein)
- C04A11.1 (Protein hu-li tai shao)
- C05E11.7 (DUF19 domain-containing protein)
- C09D4.4 (DUF676 domain-containing protein)
- cab-1 (Protein cab-1)
- calu-1 (EF-hand domain-containing protein;Reticulocalbin-3)
- chs-2 (Chitin synthase chs-2;chitin synthase)
- chts-1 (EGF-like domain-containing protein;Peritrophic membrane chitin binding protein)
- cpt-2 (Calponin-homology (CH) domain-containing protein;Choline/carnitine acyltransferase domain-containing protein)
- crb-1 (uncharacterized protein)
- crp-1 (Cdc-42 Related Protein)
- cup-5 (Polycystin cation channel PKD1/PKD2 domain-containing protein)
- cutl-11 (ZP domain-containing protein)
- ddr-1 (Discoidin domain-containing receptor A)
- dhhc-3 (Palmitoyltransferase)
- dim-1 (Disorganized muscle protein 1)
- dnj-24 (J domain-containing protein)
- emb-9 (Collagen alpha-1(IV) chain)
- epn-1 (ENTH domain-containing protein)
- F07C6.3 (DUF1793 domain-containing protein)
- F08B1.3
- F11E6.8 (Protein kinase domain-containing protein;Serine-threonine/tyrosine-protein kinase catalytic domain-containing protein)
- F35H10.10 (G-protein coupled receptors family 3 profile domain-containing protein)
- F41G3.6 (DUF2013 domain-containing protein)
- F53A9.9 (uncharacterized protein)
- F53B3.5 (Conserved plasma membrane protein)
- F54G2.1 (BAI1-associated protein 3)
- fln-2 (Calponin-homology (CH) domain-containing protein;Filamin-A;ZM domain-containing protein)
- fnta-1 (Protein farnesyltransferase/geranylgeranyltransferase type-1 subunit alpha)
- gld-4 (Poly(A) RNA polymerase gld-4)
- glycosyltransferase
- hst-6 (Heparan-sulfate 6-O-sulfotransferase)
- idpc-1 (EB domain-containing protein)
- itm-2 (Integral membrane protein 2)
- K03B8.6 (uncharacterized protein)
- kcc-2 (K+/Cl-Cotransporter)
- let-2 (Collagen alpha-2(IV) chain)
- lgx-1 (EGF-like domain-containing protein)
- lin-66 (GATA-type domain-containing protein)
- lys-8 (LYSozyme)
- magi-1 (Guanylate kinase;Membrane-associated guanylate kinase, WW and PDZ domain-containing protein 2;PDZ domain-containing protein)
- max-2 (Serine/threonine-protein kinase max-2;non-specific serine/threonine protein kinase)
- ncam-1 (NCAM (neural cell adhesion molecule) homolog)
- ncs-2 (Neuronal calcium sensor 2)
- nosr-1 (BZIP domain-containing protein)
- pdi-2 (Protein disulfide-isomerase 2)
- pigt-1 (Phosphatidylinositol glycan, class T)
- pkc-1 (Protein kinase C;Protein kinase C-like 1B)
- pqn-13 (Prion-like-(Q/N-rich)-domain-bearing protein)
- pqn-36 (Prion-like-(Q/N-rich)-domain-bearing protein)
- pqn-73 (Prion-like-(Q/N-rich)-domain-bearing protein)
- prmn-1 (PRoMiNin (5-transmembrane domain glycoprotein) homolog)
- ptrn-1 (Patronin (microtubule-binding protein) homolog)
- pxf-1 (Rap guanine nucleotide exchange factor;Rap guanine nucleotide exchange factor 2)
- rab-14 (Ras-related protein Rab-14)
- rbc-1 (RAVE complex protein Rav1 C-terminal domain-containing protein)
- rgl-1 (Ral guanine nucleotide dissociation stimulator-like 1)
- sax-3 (Protein sax-3)
- snpn-1 (SNAPIN protein homolog)
- T04F3.1 (Aminotransferase class I/classII large domain-containing protein)
- tbc-6 (Growth hormone-regulated TBC protein 6)
- tmem-131 (Transmembrane protein 131 homolog)
- tmem-184 (Transmembrane protein 184B)
- trak-1 (HAP1 N-terminal domain-containing protein)
- tsp-20 (Tetraspanin)
- unc-2 (Voltage-dependent calcium channel type A subunit alpha-1)
- W04G3.7 (Phospholipase A2)
- Y37D8A.16 (MARVEL domain-containing protein)
- Y40C5A.4 (G-protein coupled receptors family 1 profile domain-containing protein;GP-PDE domain-containing protein)
- Y50D4A.4 (Mic1 domain-containing protein)
- Y55B1AR.2 (Flocculation protein FLO11)
- Y56A3A.7 (Homeobox protein cut-like)
- Y74C10AL.2 (Transmembrane protein 50A)
- ZK792.4 (ANK_REP_REGION domain-containing protein)
- ztf-2 (Zinc finger protein ztf-2)
